negative regulation of hemostasis
Homo sapiens, Harmonizome dataset GO Biological Process Annotations 2023

Any process that stops, prevents or reduces the frequency, rate or extent of hemostasis. (Gene Ontology, GO_1900047)

Link: http://amigo.geneontology.org/amigo/term/GO_1900047
Set type: biological process
Association: gene-biological process associations from curated gene annotations
Measurement: association by literature curation

Genes (11):
- ADTRP (androgen dependent TFPI regulating protein)
- APOE (apolipoprotein E)
- APOH (apolipoprotein H)
- EDN1 (endothelin 1)
- KNG1 (kininogen 1)
- PROC (protein C, inactivator of coagulation factors Va and VIIIa)
- SERPINE1 (serpin family E member 1)
- SERPINE2 (serpin family E member 2)
- TFPI (tissue factor pathway inhibitor)
- THBD (thrombomodulin)
- VTN (vitronectin)
